DIFFERENTIATION INDUCER
Homo sapiens, Harmonizome dataset DGIdb Drug Targets 2026

Link: https://dgidb.org/results?searchType=drug&searchTerms=DIFFERENTIATION INDUCER
Set type: drug
Association: protein-drug associations by data aggregation and curation
Measurement: association by data aggregation

Genes (11):
- PTHLH (parathyroid hormone like hormone)
- CD34 (CD34 molecule)
- CD5 (CD5 molecule)
- HSPB2 (heat shock protein family B (small) member 2)
- MUC16 (mucin 16, cell surface associated)
- ADA (adenosine deaminase)
- HSPB1 (heat shock protein family B (small) member 1)
- XIAP (X-linked inhibitor of apoptosis)
- NRG1 (neuregulin 1)
- PLAU (plasminogen activator, urokinase)
- RARA (retinoic acid receptor alpha)
